Highly expressed in Fibroblast skin
Homo sapiens, miEAA, Cellular miRNAome Highly expressed mature

microRNAs (13):
hsa-let-7a-5p, hsa-let-7f-5p, hsa-miR-100-5p, hsa-miR-10a-5p, hsa-miR-10b-5p, hsa-miR-199a-3p, hsa-miR-21-5p, hsa-miR-22-3p, hsa-miR-221-3p, hsa-miR-222-3p, hsa-miR-26a-5p, hsa-miR-29a-3p, hsa-miR-92a-3p
